Gene set: larva
Species: Drosophila melanogaster
Database: FlyEnrichr library Anatomy GeneRIF
Set type: genes linked to the term through PubMed papers that mention both

Genes (19):
anchor, B-H1, B-H2, CycE, dpp, Egfr, emc, ey, GluRIIA, GluRIIB, gro, Inx2, Mmp1, osa, rho, Ten-m, Ubx, upd1, wg
